Organism: Xenopus tropicalis
Source: Gene Ontology annotations
Aspect: biological process
Evidence codes: IBA biological aspect of ancestor; IEA electronic annotation; ISS sequence or structural similarity

Genes annotated directly (7):
- brcc3 (BRCA1/BRCA2-containing complex subunit 3): acts upstream of or within, IEA; ISS
- cyld (CYLD lysine 63 deubiquitinase): involved in, IBA
- LOC100488183 (ubiquitin carboxyl-terminal hydrolase CYLD): involved in, IBA
- LOC100489307 (ubiquitin carboxyl-terminal hydrolase CYLD): involved in, IBA
- otud4 (OTU deubiquitinase 4): acts upstream of or within, IEA
- stambp (STAM binding protein): acts upstream of or within, IEA
- stambpl1 (STAM binding protein like 1): acts upstream of or within, IEA

Genes annotated directly: acts upstream of or within, ISS (5):
- abraxas2 (abraxas 2, BRISC complex subunit)
- otud5 (OTU deubiquitinase 5)
- usp20 (ubiquitin specific peptidase 20)
- usp33 (ubiquitin specific peptidase 33)
- zranb1 (zinc finger RANBP2-type containing 1)

GO term: protein K63-linked deubiquitination
A protein deubiquitination process in which a K63-linked ubiquitin chain, i.e. a polymer of ubiquitin formed by linkages between lysine residues at position 63 of the ubiquitin monomers, is removed from a protein.
Identifier: GO:0070536
Parent terms: is a protein deubiquitination
